Reticular Pseudodrusen
Homo sapiens, Harmonizome dataset DisGeNET Gene-Disease Associations

Link: https://www.disgenet.org/browser/0/1/0/C2609282
Set type: disease
Association: gene-disease associations curated from genetic association studies
Measurement: genetic association by data aggregation from genome-wide association and other genetic association studies

Genes (10):
- ARMS2 (age-related maculopathy susceptibility 2)
- C3 (complement C3)
- CFB (complement factor B)
- CFH (complement factor H)
- FANCF (FA complementation group F)
- HTRA1 (HtrA serine peptidase 1)
- LRPAP1 (LDL receptor related protein associated protein 1)
- PLXNA2 (plexin A2)
- RPE (ribulose-5-phosphate-3-epimerase)
- USP9X (ubiquitin specific peptidase 9 X-linked)
